Organism: Rattus norvegicus
Source: Alliance of Genome Resources disease annotations
Evidence codes: IEA electronic annotation

Associated genes (1):
- Krt85 (keratin 85): implicated via orthology, IEA based on KRT85 (Hsa)

Disease: ectodermal dysplasia 4
A pure hair and nail ectodermal dysplasia that has material basis in homozygous or compound heterozygous mutation in the KRT85 gene on chromosome 12q13.13.
Identifier: DOID:0111658
Synonyms: ECTD4; ectodermal dysplasia 4, hair/nail type; KRT85-RELATED CONDITION
Parent terms: is a autosomal recessive disease; is a pure hair and nail ectodermal dysplasia
